TG(24:1(15Z)/22:5(4Z,7Z,10Z,13Z,16Z)/22:6(4Z,7Z,10Z,13Z,16Z,19Z))
Homo sapiens, Harmonizome dataset HMDB Metabolites of Enzymes

Link: http://www.hmdb.ca/metabolites/HMDB52283
Set type: metabolite
Association: protein-metabolite associations by manual literature curation
Measurement: association by literature curation

Genes (34):
- CES1 (carboxylesterase 1)
- LIPC (lipase C, hepatic type)
- PNLIPRP2 (pancreatic lipase related protein 2 (gene/pseudogene))
- PNLIPRP1 (pancreatic lipase related protein 1)
- MOGAT3 (monoacylglycerol O-acyltransferase 3)
- APOA4 (apolipoprotein A4)
- APOE (apolipoprotein E)
- LPL (lipoprotein lipase)
- LIPA (lipase A, lysosomal acid type)
- MTTP (microsomal triglyceride transfer protein)
- CPT1A (carnitine palmitoyltransferase 1A)
- CPT2 (carnitine palmitoyltransferase 2)
- PNPLA3 (patatin like domain 3, 1-acylglycerol-3-phosphate O-acyltransferase)
- CPT1B (carnitine palmitoyltransferase 1B)
- CD36 (CD36 molecule (CD36 blood group))
- LIPG (lipase G, endothelial type)
- APOA1 (apolipoprotein A1)
- LIPF (lipase F, gastric type)
- DGAT2 (diacylglycerol O-acyltransferase 2)
- PLB1 (phospholipase B1)
- APOA5 (apolipoprotein A5)
- PNLIP (pancreatic lipase)
- CEL (carboxyl ester lipase)
- LIPE (lipase E, hormone sensitive type)
- MOGAT2 (monoacylglycerol O-acyltransferase 2)
- APOC3 (apolipoprotein C3)
- PNPLA4 (patatin like domain 4, phospholipase and triacylglycerol lipase)
- APOB (apolipoprotein B)
- MOGAT1 (monoacylglycerol O-acyltransferase 1)
- MGLL (monoglyceride lipase)
- SLC27A1 (solute carrier family 27 member 1)
- DGAT1 (diacylglycerol O-acyltransferase 1)
- P4HB (prolyl 4-hydroxylase subunit beta)
- CETP (cholesteryl ester transfer protein)
